C32
Homo sapiens, Harmonizome dataset GDSC Cell Line Gene Expression Profiles

Set type: cell line
Association: gene-cell line associations by differential expression of gene across cell lines
Measurement: gene expression by microarray

High expression (213):
VGF, UFC1, MREG, FCGR2A, ADIPOR1, SYPL1, SOX13, B4GALT6, SLC4A2, CALU, DYNLT3, NPC1, SLC67A1-AS, BCAP29, CHPT1, ANKS1A, KDR, CPN1, CDK2AP1, SRGAP2, ATP2B4, RHEB, DSTYK, PRR4, S100A1,
MPG, TPMT, QDPR, NCSTN, PLOD3, BCL2A1, MMP8, PDIA4, CRELD1, IFI16, RNASE1, LY96, PRNP, MOXD1, SPRR2B, GJB1, SLC25A4, ITPR1, GLRX2, CSRP1, CA5B, CD63, ACSL3, TBC1D4, MCOLN3,
IPO8, TBC1D19, UBE3C, OSTM1, PTPA, NDUFA5, CPA2, LONRF3, IVNS1ABP, TRAK2, FNTB, FKBP15, CDK5, ATOX1, PSMC2, ITGB3, PLA1A, PFKFB4, TGFBR1, CYP51A1, CD59, THBS2, HLA-DRB6, TSPAN14, ANXA5,
RXRG, ZNHIT1, DNASE2B, ARHGAP6, EDNRB, SLC35A5, PCSK6, TRPM8, ART3, DAAM2, HSPA5, TMEM140, CLCN3, SGK3, PRPSAP2, ATP6V1F, SERPINE2, IFNGR2, BFSP1, ST3GAL6, B3GNT2, A2M, DCTD, HLA-DRB4, NRP2,
NDUFS2, BACH1, PHLDA3, PPP1R12B, PDIA3, FZD1, RPE, SH2B3, PPP1R3C, PRKAR1A, MANF, ABCG5, STXBP1, MLANA, SNX10, MITF, LRPAP1, CDC16, KAT2B, TDRD7, DOCK10, CRTAP, CUL1, ASPA, GNG12,
PTGS2, CDH19, TBXA2R, ST3GAL5, NOX4, PCDHGC3, HK2, MFGE8, CPB2, PHLDA2, CSPG4, ARPC1A, GDNF, S100B, TMEM50B, UTRN, TAGLN2, SEM1, LRRTM4, HBP1, PLA2G4A, CUBN, MKLN1, GPR37, GPD2,
ZNF277, CAPZA2, LRP12, CHPF, GSTO1, ATP5MF, ATOSB, RDH5, TMEM38B, GMPR, TNS2, ZFYVE16, SDHC, SLC25A40, ITGA10, GPR137B, PDE3B, GKN1, GLUD2, GLUD1, DCT, TRPV2, STX7, CHL1, RABIF,
PI15, TESK2, ZNF106, FBXO7, SNRNP35, SLC23A2, NUDT6, KCNN4, ATP6V0A4, CAPN3, LSM8, ABCF2, PMPCB, SORBS1, ETV4, AIM2, FCER1G, CYP27A1, DLD, UBE2H, FCGR2C, SPINK1, HIF1A, NELL1, RINT1,
SEMA3B, POMGNT1, MED31, SDCBP, TMEM87A, NR4A3, NDUFB2, SPRY2, OLIG2, WASL, LIMK1, ARFGAP3, TMCC2

Low expression (290):
TERF2, TDG, DDHD2, SLC25A10, KCNJ5, GLRA1, AOC2, SLC66A1, PUS1, TMCO6, AGAP4, STOML2, SFXN1, LDLR, COPS7B, POLR2G, ADRA2C, SORBS3, PRR3, SIKE1, GALC, FNTA, HLF, EIF4E2, PRDM8,
CELA3B, ZBTB5, EIF2AK1, YME1L1, MINPP1, SNAPC5, UBAP2, INTS6, ASXL1, TMF1, ASB1, SLC15A2, GSDMB, DGKD, GMEB2, CELF1, SEPHS1, BMS1, TAF2, APH1A, PTK7, PER2, CXCL13, SCYL3, SLC22A11,
ADAM17, IVL, CNOT7, DFFA, PPP1R10, VPS72, YWHAQ, ZBTB22, RBKS, PARG, NT5C, CYTH1, FBXO22, IL11RA, JPH3, MRPS10, ATG4B, KCNJ3, PDGFRB, TRAPPC12, GBA3, FCGRT, RBM8A, CCDC69, MRPL58,
NELFE, DBNDD2, VDAC3, SERPING1, APBB3, ARFIP2, ZNF451, R3HDM2, CUX2, UCP2, SPINT2, SERPINA1, KCNK15, MUTYH, PRPF40A, SIK2, HSPA14, MORC1, AP3S2, GSTA3, GAPDHS, LRRN2, ANKRD49, MCPH1, CDK9,
CEP164, TSPOAP1, COPG2, APTX, DUSP26, TMEM156, FANCG, SLC35E2A, ZBTB48, BARX1, GGNBP2, ZNF606, FGF4, DHTKD1, PMCH, ENPP4, ALDH2, BCCIP, MED22, EPPIN, ANGEL2, TTLL1, CLN8, ZNF506, ANXA2P1,
PHF20, NFX1, IKBKE, ARHGEF16, FUT9, ZNF91, CSTF3, SCNN1B, KLHL22, GPR63, SEPTIN2, TUG1, MTX1, TESPA1, BRF2, DTNB, SEMA4D, ZNF76, CLSTN3, SAGE1, FABP6, MS4A2, TM7SF2, SIRT5, PLA2G4B,
NUCLEOLIN, RPP38, ADAR, CCDC57, KLRF1, RNF186, TIMM8B, NMU, EMILIN2, SLC12A3, UBAP1, SPANXC, CEP68, ZNF133, WNT5A, RMI1, TGM1, FLAD1, DNM1, DCAF10, SMAD6, FASLG, RUVBL1, LGALS14, RECQL5,
KRT7, PLAGL2, LOC157562, NDN, SUPT7L, GPBP1L1, COIL, EIPR1, LAT, OTUB2, MRPL49, MAST4, TSPAN15, LOC650293, P2RY6, PGS1, AGO3, GDPD3, DNMT3B, ACP1, DACH1, COL14A1, HS6ST1, YTHDC1, TTC13,
MYO15A, FBXL18, PDZD2, CUZD1, KHDRBS2, DDX10, ZNF337, ERBB2, RNASEH1, TNFSF11, MAPRE1, TUBD1, NPY6RP, SLC35F2, CSN3, CBFA2T2, E2F6, VGLL1, CACNB2, EBAG9, WAC, SULT1B1, CD302, MARK2, SYT12,
LARP4B, GZMM, BDH1, NOX5, SPAG6, GSG1, CTSW, SIGLEC5, GPATCH1, SSTR3, TNNI2, TRA2A, HBQ1, IL15RA, GNAI3, PSPH, SSTR5, IL4R, UPB1, NPAS1, RBM39, FCER2, ZNF669, TMCC1, PPP3CB,
PPP2R1B, PKP3, CTTNBP2NL, KLHL27, CDC23, HINFP, LSM2, PPP2R2A, DKFZP434A062, YTHDF1, PRG3, RAPGEFL1, PRSS21, MIS12, NKX2-8, GALT, ZNF148, FGF17, PPIH, PCP4, LOXL1, PSG5, PDE1A, EPHA2, USP34,
IGLC2, ADRB2, KLK14, FGFR4, SRD5A1, TFAM, RNF38, FNDC4, SNRPA, NYX, FHIP2B, DXO, MAGI1, NUAK1, UBQLN3
